SHP-77
Homo sapiens, Harmonizome dataset GDSC Cell Line Gene Expression Profiles

Set type: cell line
Association: gene-cell line associations by differential expression of gene across cell lines
Measurement: gene expression by microarray

High expression (323):
GRIK1, NPPA, RIT2, COPS3, GNL3L, SURF2, ATP4B, CUZD1, MED9, POLR3D, CALY, MKKS, PIGH, CLDN5, KIR2DS4, OR51E2, VPS45, RRP12, MAK16, TRIP4, APOBEC2, ATPAF2, CRNKL1, POLR3F, KIR2DL1,
B3GALNT1, OBP2A, TTC19, FGF21, CA5A, SNAP25, KIR2DL5A, RAP2A, EXOSC5, AGXT, CA6, GDAP1, PCSK1, KIR2DS5, EXOC1, SDAD1, FUT1, KIR3DL3, MAGEA8, PSMF1, FAM153A, SCG3, FGL1, ALLC, DAP3,
THAP10, ANKEF1, APOL5, KIR2DS2, LCMT1, CGA, DNAJA2, POLR2K, GABRR1, ATP6V1G2, NGDN, NOVA1, RNFT2, BTBD3, GRP, RNF144A, TRPA1, DRC3, ZMAT4, RORB, ZNF235, DRD5, GATC, ELP3, MAGEB2,
RPH3AL, IPO8, NSG2, CHST8, LOC400655, KCND2, KIR2DL2, TFB2M, ECEL1, ASCL3, ZNF550, KIR3DL1, WDR25, ADAMTSL2, RNASEH1, NCOR1, ERP29, ODF2, VAV2, IMPA1, DISC1, FGF14, PON1, DIP, LTN1,
CHGB, ZNF26, HSD17B10, ZNF84, TSR2, AGT, PDCD2, SCG2, KIR3DL2, ADCYAP1, PTPRN, SYT13, PTPRT, DCAF13, LRRTM2, MGA, THTPA, SMYD3, ALPK3, FAP, MTMR9, CRYBA2, PIK3C3, TUSC3, ZZEF1,
CFHR4, KIR2DS3, CALCA, MAD1L1, CERK, FAN1, ATP6V1H, DLL3, ETF1, SNU13, GPR157, CACNA1D, SLC25A20, PELI2, ZNF79, STX8, SSR2, EIPR1, CRIPT, SNCAIP, PDE10A, ZNF24, ELAVL2, NIP7, TRIM9,
ADI1, PRL, RPS28, C2, KCNF1, ST18, CCDC28A, NTS, LAIR2, GPC5, PUS3, DRG2, IQCH, KIR2DS1, PARM1, ZDHHC4, PARD6A, NPY1R, TRIM24, PRPSAP2, PDK4, ACO2, MLYCD, TREM1, TSPYL2,
RGS17, FAM32A, SCGN, SPTB, ELAC1, GNG4, VWA5A, SDK2, KCNB2, KIR2DL3, SPTA1, TOGARAM1, CCDC51, EIF2B1, MRPL58, MGAT4A, TOMM70, DHX32, TIPIN, NR0B2, MARK1, GALNT8, PSMD4, TM6SF1, MAGED2,
KIAA0753, ZSCAN31, CALCB, CEP41, POLI, CHRNA9, KCNAB3, SYNJ2BP, PCDHB1, TTC27, SLC25A44, MCF2L, ZNF227, DCTN6, TIMM9, PAEP, SLC18A1, NPC1L1, ZNF155, OXCT1, SNAPC5, TOR1B, EP400, UCHL5, UBE2Q1,
ST8SIA3, LOC284244, KIAA0586, B3GALT2, LILRA6, ZBTB6, GPS2, ABCC8, AACS, PCSK2, EIF3K, CHD7, BPNT2, INSM1, ZNF623, MSH2, ST8SIA4, TNNI1, MAPRE2, TYW1, RAB11A, DNAJC10, ZNF195, MAT2A, GRM7,
PAAF1, ATP6V0A4, CCDC40, DOP1B, ZNF432, HMHB1, DHRS7B, CAPN11, PSME4, ST6GALNAC4, ZPR1, MAGEA11, SRPK3, MEFV, CDH7, ENTPD2, ROR2, TNFRSF9, SMYD2, MTNR1A, SIX2, LINC00869, SRP54, CHUK, HESX1,
MAGEA10, METTL3, NUP88, TRIM23, OXT, SERPINI1, CHMP4A, MBD1, ZNF287, PRPF4, CKM, GADD45G, ZNF34, SPATA6, IL22, CDC16, EIF3I, PCMTD2, ARFGAP3, VGF, DDX1, WNT4, FLJ20712, POLR2B, ANGPT2,
CD33, TDRKH, NPHS1, CACNA1F, ASTN1, DPH2, PDE2A, BBS7, ASCL1, TRAPPC12, MRM3, AKR7A3, PLXNA2, KIAA0087, PRKG2, DERL2, MBIP, POLR3C, NEFL, SMUG1, SINHCAF, TNFRSF11B, NAAA

Low expression (192):
FAM111A, CARHSP1, PRPF40A, DDB2, TNFRSF10B, RBMS2, RAP2B, S100A10, SP3, TACC3, TSPAN14, ADIPOR2, DLG1, HDLBP, LRRC23, NCAPD2, COIL, GMPPB, USP25, MARCHF7, UBXN4, HEXIM1, ABCC1, KIF23, CTBP1,
CNOT6, TGIF2, EPHB4, RAD52, HSPA13, CCN1, P4HA1, RGS10, TNFSF10, ITGA2, NDUFC1, PTPN22, PTPN21, PDE8B, EIF4G2, GSDMB, ATXN7L1, KPTN, AAK1, SERF2, PILRA, UBE2K, PARP12, CTNND1, CALML4,
USP7, NFIX, IL17RC, COQ7, MFGE8, CAPZA1, PTPN9, AP3S1, CMKLR2, ZNF217, BTG3, POLR2L, TBC1D1, TNFAIP3, PER3, WBP11, SVEP1, FBXL5, BICD2, SZT2, OMD, CTSK, SEC61A2, LRCH3, SYPL1,
PALB2, PHF20, TLE3, KIF20B, ACAP2, BAZ1B, MRPS16, PARG, FASTK, MED28, PHF11, DCN, TPI1, ADD1, RNPEP, CD81, MDFI, SMURF2, CRYBG2, SMARCD2, TMEM158, CCNT2, NSDHL, TALDO1, TMEM109,
ARL5A, FOXM1, FOXF1, ZC3H12A, NRIP1, ADORA2B, RNF4, SUV39H1, FAM53C, MEPCE, MMP14, CKAP2, GSTO1, SLC1A1, SUCLG2, VAPA, BCAP29, TCF7L2, RNF141, USP47, PDS5A, EHBP1L1, HADH, BUB1, SYNPO,
SLC2A3, H1-4, PPIG, STK38, RCN1, THBD, PTTG1, PPP4R1, CXADR, MAP3K14, IL9R, PLCH1, DAAM2, ZNF335, KPNA3, PTCD1, ZNF239, ATP5MF, RNPEPL1, CASP10, RAB3GAP1, CDK16, ALOXE3, BCL2A1, VIM,
CXCR2, SLC9A5, OVOL2, DDX54, NUCKS1, ELAVL1, GPM6B, ZHX3, TOLLIP, VGLL4, ITGA2B, ALDH9A1, ZFP36L1, CENPN, TBC1D9B, PFKFB3, MYOZ1, CEACAM3, GSN, YAP1, NMI, ADAP1, ATXN1, ECT2, SRA1,
ASF1B, PPARD, EIF4E, LPP, DNAJB12, ASCC1, STIL, HSPA1L, CD9, RSRC1, ZWINT, LILRA1, KIF11, TPM2, MUC4, DPF2, MYL6
